# Risedronate

Organism: Homo sapiens
Source: DSigDB
Evidence: approved drug, PubChem bioassay activity

Targets (1):
- FDPS (farnesyl diphosphate synthase): IC50 0.0052 uM; IC50 0.0057 uM; IC50 0.01 uM; IC50 0.011 uM
